muscle cell of metathoracic dorsal acute muscle 1
Drosophila melanogaster, FlyBase phenotype annotations (phenotypic class, or the anatomical structure affected)

Any muscle cell (FBbt:00005074) that is part of some metathoracic dorsal acute muscle 1 (FBbt:00058386).

Identifier: FBbt:00000555
Synonyms: muscle cell of metathoracic dorsal internal oblique muscle 5; T3 DA1 cell; T3 dio5 cell
Parent terms: is a muscle cell of mesothoracic dorsal acute muscle 1; is a metathoracic dorsal acute muscle cell; part of metathoracic dorsal acute muscle 1

Genes whose perturbation gives this phenotype (5):
- htl (heartless): htl<80> PMID:9187139
- insc (inscuteable): insc<P49> PMID:9450926
- mir-1 (mir-1 stem loop): mir-1<Δ31kb> PMID:16357195
- N (Notch): N<icd.hs> PMID:12756185
- numb (numb): numb<3> PMID:9450926; numb<1> PMID:9450926; numb<1> PMID:12756185
